messenger ribonucleoprotein complex
Homo sapiens, miEAA, miRPathDB GO Cellular component mature

microRNAs (2):
- hsa-miR-7-1-3p
- hsa-miR-7-2-3p
